superficial stratum of PCx (cortical plate/marginal zone)
Mus musculus (genes given as human orthologs), Harmonizome dataset Allen Brain Atlas Adult Mouse Brain Tissue Gene Expression Profiles

Set type: tissue
Association: gene-tissue associations by differential expression of gene across tissues
Measurement: gene expression by in situ hybridization

High expression (270):
QTMAN SNAP25 DCBLD2 ABCD2 RPF2 DPP8 AFAP1L1 HECW2 LY6E JDP2 SMTNL1 NETO2 MAST3 IL17RA KATNAL1 UNC50 RAB6A ACTR1B RPAP3 LMTK2 NDFIP2 ATP6V1G2 MDH1 GSC2 DUSP3
LRP1 RETREG2 GPR20 CDPF1 PPP1R37 CAV2 CYRIB BRSK2 BMP1 STARD3 GASK1B PPM1L GSDMA GPR21 ATP2B2 PAK1 NEXN CHRM3 LOC101928761 KCNB1 GABRA1 KRT77 STARD8 CCNT1 ZNF281
C1orf210 LRRC4C BRINP1 STEEP1 SYTL2 SAFB BANP UNC13A ADAM18 DDX19A FAM8A1 CCDC9 MICAL1 PDE8B SORL1 CHMP7 PAK5 OVOS2P AP4S1 PEX11G C7orf25 BLNK MYO18A ADRA1A ARPP19
CLDN17 EID2 LOC101928220 SLC30A4 TET3 PIP5K1C VPS8 USP44 ZNF830 UBE2G1 GCA UTP25 PPID LTB TMEM14A SRPK2 CATSPERZ YPEL3 RGS4 SLC39A1 STAMBP LNPK CBX6 DLG1 CDC27
PLEKHA4 TBC1D20 POLR3H CHRND PTK2 RORB SOAT2 ATG4C BAG5 SPATA31F1 TPI1 EIF4EBP1 TMEM42 TMEM132D HOXD12 PCLAF CIT RAB17 DACT2 PACSIN1 TMEM196 EXTL1 SLC4A11 BORCS6 CREB3L4
ABRACL MIB1 OR10J5 ACRV1 GIPR EPOP DSN1 FERRY3 BRSK1 MLIP HPGDS RNF214 TSPAN5 ZDHHC8 FADD PCDHB4 ADAM33 TVP23B TTLL11 IER5L FOXN4 CDH12 SCN1B GSTK1 KLHDC1
DMTN HERC3 FBXO22 CCDC166 POP1 NQO1 AKIRIN1 CCAR2 PRICKLE1 CTU1 ADAP1 ACAP1 NDRG3 EXT2 DLGAP3 AGMAT OPCML CCNG2 DCAF5 RASSF3 SEC13 LAMP5 GIPC1 IPO7 PHYHIPL
WDR5 ATP1A1 CCHCR1 CAMK1G WNT10A CCNG1 EFNB1 MUC20 GPBAR1 RNF146 R3HDM2 DNAJB5 PDCD10 KIAA1549L ZNF382 TBC1D30 TNNT3 AMMECR1L SUGCT ADRB1 R3HDM1 C11orf68 KCNH7 PAF1 NOC4L
GPR158 LRRC57 PADI3 STX1A EGLN1 PPME1 FAM110D TMEM215 ANXA11 ZBTB45 OLFM2 HPS6 KALRN NSG2 OR2B11 MBOAT2 TRPM8 ASPSCR1 IGFBP6 RAB1A ECD E2F3 KCNRG GADD45A ZIC4
PRICKLE2 CAMTA2 RFTN2 PDZRN3 TNPO2 SPRED1 SLC25A53 G2E3 CACNG2 ITPA DYM ANGEL1 ARFGAP3 TMEM151A UTS2R CEBPD MTX1 JSRP1 CRY2 DCTN6 DPEP3 CUX2 CAMSAP2 NUDT3 OIP5
BTBD8 CDC26 MIMS2 SELENOK SETD3 FAAH IGFN1 CLEC4F SPATS2L WASHC5 SORCS1 WDR83 PREX1 KLF10 IER5 ARHGEF25 MMADHC MSRB1 POLI RALY

Low expression (409):
MEP1B, TSHB, ATP2C2, SLC8B1, MAGEB1, NLRC5, ARHGAP6, FAM161A, TUBE1, SLC9B1, MGMT, ANKRD29, SLC6A4, SLC45A2, A2M, CBLN3, OR6S1, PARD6G, GFUS, CDK1, SVOPL, GLUD1, IL17RB, MS4A3, MMP8,
PCSK6, CLDND2, GLB1L3, CNPY1, NCAPG2, ADAMTS1, BPIFA1, SPAST, SLC39A12, EMP1, ATF3, SLC6A16, VSX2, FCGRT, C1QL2, ZNF618, SNX22, HOPX, ARPC2, C4orf51, ELMO3, GEMIN4, MKRN2OS, AKNA, TAS2R42,
CHRNB1, GMPS, LOC730159, LHFPL3, PMCH, HLA-DQA1, CBLIF, B4GALT4, LRIG1, TMX1, HIGD1A, ABCA9, SLC6A12, TNNI3, MYLK, GPN3, PDE1C, KCTD19, RTEL1, N4BP2, SLC22A2, CRABP1, IL13RA2, EXOSC1, ABCA12,
SLC18A1, RYR3, KRT14, IL17RC, YTHDF2, CPA6, AQP4, AVIL, GRXCR2, METTL21A, EXD1, ISOC1, QKI, MORN2, APOOL, ADCY5, DIPK1C, SUV39H2, STAT3, FGFR1, MAPK3, NBR1, SLC16A3, ASPN, CA13,
RAB34, NOTCH3, SEBOX, AMIGO2, DAPL1, STK32A, AXIN1, PELO, PCBP3, C19orf38, ADAM28, ABCG8, SLC13A2, FFAR2, MOGAT2, CFAP206, GPX7, CNOT6, GNAT1, SMOC1, NACA, JMJD8, NTS, GRB10, RFTN1,
SLC67A1, ANKUB1, PIGV, GALNT17, PGM1, CD44, CCDC171, CAPN13, FZD8, BTC, CRB1, ABCC6, RNASET2, TERB2, S100A16, RLIG1, STAB1, GCH1, NRG4, ANO6, FRS3, OR4C3, LHX5, SLC5A3, GPR139,
LIMK2, NHSL1, TXNIP, AMPD3, SERPINH1, GALR1, PDLIM2, MALL, ARMH3, CMTM8, KLK3, CD81, CLN3, SLCO3A1, RGS3, HAND1, PBX3, EBF3, C1QTNF6, GPC4, KRT28, UPK3BL1, ATP5PF, FADS1, JUN,
GPR171, UBE2L3, HOXB13, STX16, IQCF1, CDC73, ELOF1, PLD2, TULP4, NEDD9, NDRG2, SLC34A1, TKTL1, SNX20, ENTPD2, ETAA1, KCNJ13, CDC42EP5, HTR2C, CACFD1, DDX3X, FHL1, HTR2B, TSPAN4, FSTL1,
ATP11A, ELMO1, MT-ND3, NFYC, ZAN, MASP2, IP6K2, STPG4, ASPM, ZBTB20, SLC2A9, IRF7, LRRC8A, CCT4, TMPRSS11A, CREBZF, GNGT1, ADCY4, SLC25A43, CALB2, NAPEPLD, BAIAP3, IRAK3, HDGF, IGF2,
ABCA13, FGD6, CLU, GFRA1, SSC4D, EHD4, SOX13, DNAJC5G, CCDC146, LYSMD3, TMEM184B, RASA1, SLC13A3, DAAM2, CCDC6, ATP2B3, TFF3, C16orf95, LVRN, SHC4, TYR, LRRC72, NRSN2, PCDHB2, DLX2,
SCARB1, ECH1, SREBF1, MIMS1, GJA1, SLC22A12, FIGNL1, GBP2, COX4I2, CHRM5, PPP2R2B, MLC1, SPARC, WSB1, TIMP1, TPPP3, SHISAL1, VPS35L, GPR37, FCER1G, GBA1, GPR65, GABARAP, PAK2, DPYSL3,
SLC38A4, DLL1, SEMA6D, EML6, TMPRSS12, SPATS1, EXOSC3, ZFX, TMUB1, FBXW10, MACROD1, APOBEC3B, CYP2J2, CAPS2, DNAI7, PLPP5, ALKBH4, AMY2B, CACNG5, HEPACAM2, PKD2L2, TMCC3, SGPP1, NCOA4, MARVELD3,
BNIPL, SLC16A10, GLP1R, POLR2M, NELL1, SDC4, RCBTB2, PLA2G12A, HDAC11, TMEM176A, TACR3, BLCAP, MSS51, SLC9A8, SAMHD1, SLCO1A2, SPOCK2, ZCCHC12, SLC9B2, CDKL4, PDZK1, PLA2G1B, HDAC10, UBD, TNFRSF21,
FAM162B, POFUT2, WSCD1, STEAP3, STX18, P2RY1, ATOH1, CLDN7, CARHSP1, NECAB2, KCNE4, PRSS37, CACUL1, PDGFRB, BAMBI, CEP112, CD74, GLTP, RBM4, ABCB10, JARID2, SLC6A11, MTHFD2L, CDS2, IRF1,
FBXL13, EOMES, NR1H4, CMTM7, DPP6, ZNF263, LSM12, DBI, WDR6, SLC6A13, TMEM63A, GNPDA2, MMD2, KLKB1, ODAD4, UBALD1, ASB6, ATP10B, PCDHB1, CRTC3, SMS, SLAMF9, DPPA4, BCAN, CERS3,
EPPIN-WFDC6, TMPRSS6, FOXR1, NGDN, CFAP161, ITGB2, BICC1, ANKRD10, PALB2, SLC4A8, SELENOP, UBN2, CHIA, IFRD2, GFAP, CANX, SNTB1, S100PBP, PRKN, MARCHF8, EPB41L4A, CCDC106, INPP4B, UCKL1, CP,
EIF4A3, AARSD1, APOE, TMEM106C, PTPN18, CDC42BPG, PRMT2, POC1B, ARL14
